Organism: Homo sapiens
Source: Rat Genome Database disease ontology annotations
Evidence codes: EXP inferred from experiment

Genes annotated directly (2):
- EPHX1 (epoxide hydrolase 1): EXP from CTD PMID:12878321
- TJP2 (tight junction protein 2): EXP from CTD

Further genes annotated to more specific terms (2):
- BAAT (bile acid-CoA:amino acid N-acyltransferase)
- SLC10A1 (solute carrier family 10 member 1)

Disease: Familial Hypercholanemia
Identifier: DOID:9007118
Synonyms: FHCA; hypercholanemia
Parent terms: is a steroid inherited metabolic disorder
Child terms with annotated genes: familial hypercholanemia 3 (1); familial hypercholanemia 1 (3); familial hypercholanemia 2 (1)
